Broad Ribs
Homo sapiens, Harmonizome dataset DisGeNET Gene-Phenotype Associations

Increased width of ribs. (Human Phenotype Ontology, HP_0000885)

Link: https://www.disgenet.org/browser/0/1/0/C1848654
Set type: phenotype
Association: gene-phenotype associations curated from genetic association studies
Measurement: genetic association by data aggregation from genome-wide association and other genetic association studies

Genes (18):
ABCC9, ADAMTS10, AMER1, ARSB, ATP7A, COL11A1, COL11A2, FBN1, GNPTAB, KCNJ8, NEK9, PTDSS1, SERPINH1, SETBP1, SMAD4, SOST, WNT7A, XYLT1
